Set: Superior colliculus, superficial gray layer
Species: Mus musculus
Database: Enrichr library Allen Brain Atlas
Set type: genes expressed above or below the brain average in a brain structure
Resource: http://www.brain-map.org/

Up-regulated or higher (301):
Itgad, Tnfrsf14, Tbx22, Adh4, Lcn2, Krtap15-1, Txndc8, Or13j1, Igsf3, Ndufa1, Cd209b, C2cd4c, Axin2, Prg2, Hnf4g, Pde3a, Marchf9, Gdf15, ZNF566, Slc7a11, Erg, Rgs13, Gnat2, Dennd4c, Uba1,
Foxd4, Serpinb12, Ppy, Hoxd4, Zfp467, Rorb, Gabrr1, Angptl7, Ptpn13, Pgpep1l, Vsig10l, Dnhd1, Tceal7, Asf1a, C9ORF85, Mmp14, Cxxc4, Tmem179b, Dpy19l2, Pcdh18, Mrc1, CYP2C9, Slf1, Hgd, Gtf3a,
Gpr22, OR1L6, Krt36, Slc25a29, Acer3, Gpr141, Pkhd1, Ddb2, Tpd52l1, Qrich2, Adgrf4, Or2v2, Mfsd1, Kdm4d, Krt14, Chrnb3, Iqck, Ifitm3, Pigc, SLCO1B3, Cop1, Ccin, C1ORF198, Wdr27, Fam162b,
Pla2g1b, Fbxl7, Adap2, Pkd1l1, Slc11a1, Myo1h, Ankrd1, Scn9a, Adamts9, Wdfy4, P2rx2, Ogg1, ZNF616, Atoh8, Sox14, Ccr2, Or6s1, Neurl2, C16ORF72, Smarca4, Tktl2, Rsbn1l, OR3A3, Wasf3, ZNF726,
Npnt, Gpr55, OR1S1, Egflam, Tnfsf18, Gpr33, LOC102723903, Meox2, Zfp41, Aloxe3, Igfals, Fat4, Ovch2, Or52d1, Slc16a3, Mpl, Ptchd3, Mzt1, Ptx4, Gpr82, Usp40, Rpl27, Scarf1, Nyx, Srd5a1,
Edn1, Zfpm2, Samd11, Sirt1, Or4n5, Ugt3a1, Lrit1, Tchhl1, Eppin, Lcn9, Gpr161, Cib1, Ehf, Dnajc5g, Hs1bp3, Cxcl2, C3ar1, Msr1, Zfp800, Amhr2, Smc4, Riiad1, Dock7, Or9a2, C11ORF88,
Ddo, Spaca7, Marchf4, Stx3, Tmem221, Tlr9, Ubqln2, Loxl2, Cplx3, Slc67a1, Gins2, ZNF558, OR13C8, Sycp3, ZNF804B, Lef1, Ms4a3, Clec4g, Opn1mw, Mall, Gabrr2, Wdr73, Id3, ZNF606, Atp7b,
OR5J2, Baiap2l2, CXORF23, Patl2, C2ORF61, Otx2, Spopl, Tigd2, Frem2, Irgc, Itga8, Alas2, Prkag3, Cacna2d4, Arhgap29, Ramp1, Hscb, Gatc, Sec61b, Yes1, Ccl25, C19ORF18, Lrrtm2, Trem1, Art5,
Nek8, Dydc1, Or6a2, Rnf144a, Lims2, Tmem39a, Evpl, Angpt4, Krt6b, Slc26a1, Zfp296, Il36a, Casp2, Reg4, CXORF66, Rnase13, Tmem236, Nfkb2, Plek, Tbc1d25, Cdhr1, Slc5a12, Lrrc18, Lman1l, Erich6b,
Polq, Gc, Nhej1, Fcer2a, Myocd, OR8H1, Prpf40b, Chrna9, Dsg4, Or4q3, Septin1, Abcc4, Tacr2, Or11h6, Kcng2, Agmo, Atp5mc1, Phldb2, Tph1, Pkhd1l1, Alx4, Or6n1, Myh13, Chchd4, Ano1,
Abcb7, Fam151b, C17ORF53, Znrf4, Cidea, Rhcg, Rsad2, Cd3g, Hdac10, Chmp6, Six5, Tes, Fsip1, Tex11, Prps1l1, Elp4, Oplah, Slc14a2, Pigv, Npb, Spo11, Rnf111, Adam28, Ntsr2, Tmtc4,
KIAA0391, Kif6, Lypd6, Mtrf1l, Slc25a43, Pigl, Dclre1c, Slc6a18, Tmem52, Stag2, Cecr2, Tlcd2, Slc2a2, Pygl, Casp8, Dock11, Serpina11, Fcgbp, Rab33a, C15ORF43, Gpr179, Dhrs9, Nudt16, MRGPRX4, Minpp1,
Fcgrt

Down-regulated or lower (300):
Wnt4, Bid, Pfdn2, Osgin1, Bbs7, Slc45a3, Nsun2, Agtr1a, Capza1, Mrpl20, Pnpo, Bag2, Penk, Ctnnbip1, Tmem184b, Ccdc137, Mrpl39, Vkorc1l1, Ensa, Trim24, Mapre1, Tmlhe, Cdc34, Ap1m1, Vat1,
Sdf2, Tmem186, Nle1, Slc35b2, Saa1, L2hgdh, Ercc4, Oma1, Txndc5, Rcsd1, Hdac6, Mettl6, Poc5, Wnt1, Thra, Stn1, Gpr137, Actn4, Slc41a3, Fdps, F2, Cntn1, Polr3c, Negr1, Cltb,
Entpd6, Ptgr2, Cops8, Adam11, Haus8, Cpsf3, Rfk, Yap1, Hinfp, Spryd4, Glis2, Arl4a, Nr4a2, C6ORF203, Lrrn2, Scand1, Ugp2, Csrnp2, Tmem205, Lime1, Comtd1, Ube2a, Hsd17b13, Fis1, Odf2l,
Tesc, Foxb1, Naa16, Dad1, Arhgap36, Rax, Ascc2, Marco, Kcnv2, Dlk1, Bfar, Marveld2, Trmt5, Rps19, Plekha1, Cd99l2, Fam199x, Rps7, Carm1, Tbxas1, Pcdh17, Smg5, Dnajc15, Ndufs1, Retreg1,
Fbxl4, Cant1, Eps15l1, Bcl7b, Krt23, Lcmt1, Mpnd, Marchf2, Zcchc8, Cfap68, Smurf1, Cdc42ep1, Kifc1, Kti12, Galnt11, Lcp1, Cd8b1, Evi2b, Rpl18a, Yeats2, Rad54l, Arhgdig, Riox2, Mef2b, Egr4,
Sack1h, Nab1, Rpn1, Snrnp27, Arhgdia, Cdo1, Pglyrp2, Dnajb4, Aff3, Setd5, Tbc1d10b, C3ORF38, Xrcc6, KIAA0895, Jkamp, Abhd3, Rpl35a, Apom, Rmnd1, Glo1, Rnf115, Prkcsh, Rps15, C14ORF37, Zmat5,
Nudt1, Ncstn, Mcrs1, Sh3glb2, Uso1, Tcta, Slc26a8, Larp1, Kdg4, Trappc2l, Tmed4, Naa10, Gtf2h2, Dlat, Homer2, Olfml2b, Gmfb, Vps54, Lsm4, Sbno1, E2f4, Eif4a3, Cmtm4, Reep4, Dbnl,
Agfg2, Syt4, Rps13, Bcl2l2, Mvd, Anln, Lmo7, E2f3, Erh, Tbrg4, Nudt21, Proz, Mcee, Dhrs7, Dnaja4, Zdhhc20, Rars2, Tmem147, Akap8, Guca1b, Tmem125, Prelid3b, Adrm1, Clptm1l, Prkca,
Hlcs, B3gnt8, Os9, Hax1, Vps37c, Hip1, Nup43, Nucb2, Ntf5, Mrps12, Pdgfa, C19ORF43, Copb2, Sf3a1, Kin, C1qbp, Ift52, Tead2, Pfdn1, Tfcp2, Tmem218, Slc16a4, Ipo13, Usp48, Slamf7,
Gpr85, Acads, Dlx1, Zfp410, Ikbkb, Gng11, Eif2b4, Mical2, Vps72, Txn1, C19ORF47, Rps12, Abhd2, Lgals8, Kcnk16, Heatr1, Abcd4, Tfpt, Mrps22, Drc3, Ap3s1, Thoc3, Mrps28, Slbp, Abraxas2,
Mrpl12, Zfp654, Eif3b, Lig1, Tppp3, Ilkap, Thop1, Rabl2, N4bp2l1, Ftsj3, Ccrl2, Nfkbie, Cnot1, Fam162a, Phkb, Eloc, Myh4, C10ORF35, Paics, Nol3, Aktip, Tomm6, Slc5a3, Ube2v1, Sfrp2,
Rexo2, Nit2, Mrps5, Bcap31, Cnih2, Sirt5, Col4a2, Rps6kb1, Gins4, Gtf3c6, Sec11c, Nol12, Kmt5c, Appbp2, Kctd9, Dhcr7, Edf1, Plaat3, B4galt5, Abhd16a, Dpf2, Bbox1, Dsc2, Crb2, Ap2m1
